# DNA Replication

Organism: Homo sapiens
Source: Harmonizome dataset Reactome Pathways 2014
Set type: pathway

The cellular metabolic process in which a cell duplicates one or more molecules of DNA. DNA replication begins when specific sequences, known as origins of replication, are recognized and bound by initiation proteins, and ends when the original DNA molecule has been completely duplicated and the copies topologically separated. The unit of replication usually corresponds to the genome of the cell, an organelle, or a virus. The template for replication can either be an existing DNA molecule or RNA. (Gene Ontology, GO_0006260)

Genes (105):
APEX1, CCNA1, CCNA2, CDC45, CDC6, CDC7, CDK2, CDKN1A, CDKN1B, CDT1, DBF4, DNA2, E2F1, E2F2, E2F3, FEN1, FZR1, GINS1, GINS2, GINS4, GMNN, LIG1, MCM10, MCM2, MCM3,
MCM4, MCM5, MCM6, MCM7, MCM8, ORC1, ORC2, ORC3, ORC4, ORC5, ORC6, PCNA, POLA1, POLA2, POLD1, POLD2, POLD3, POLD4, POLE, POLE2, PRIM1, PRIM2, PSMA1, PSMA2, PSMA3,
PSMA4, PSMA5, PSMA6, PSMA7, PSMA8, PSMB1, PSMB10, PSMB11, PSMB2, PSMB3, PSMB4, PSMB5, PSMB6, PSMB7, PSMB8, PSMB9, PSMC1, PSMC2, PSMC3, PSMC4, PSMC5, PSMC6, PSMD1, PSMD10, PSMD11,
PSMD12, PSMD13, PSMD14, PSMD2, PSMD3, PSMD4, PSMD5, PSMD6, PSMD7, PSMD8, PSMD9, PSME1, PSME2, PSME3, PSME4, PSMF1, RB1, RFC1, RFC2, RFC3, RFC4, RFC5, RPA1, RPA2, RPA3,
RPA4, RPS27A, UBA52, UBB, UBC

Link: http://www.reactome.org/PathwayBrowser/#/R-HSA-69306
